# NOP2/Sun RNA methyltransferase family (NSUN)

Organism: Homo sapiens
Source: HGNC gene groups

References: PMID:23816522.

Members (7):
NOP2 NSUN2 NSUN3 NSUN4 NSUN5 NSUN6 NSUN7

Identifier: HGNC group 664
Parent terms: subgroup of 7BS C5-cytosine DNA/RNA methyltransferases
